regulation of osteoclast differentiation
Mus musculus, Gene Ontology annotations

Any process that modulates the frequency, rate or extent of osteoclast differentiation.

Identifier: GO:0045670
Parent terms: is a regulation of myeloid leukocyte differentiation
Regulates: regulates osteoclast differentiation
Child terms with annotated genes: negative regulation of osteoclast differentiation (38); positive regulation of osteoclast differentiation (42)
Aspect: biological process
Evidence codes: IBA biological aspect of ancestor; IDA direct assay; IEA electronic annotation; IGI genetic interaction; IMP mutant phenotype; ISO sequence orthology; NAS non-traceable author statement

Genes annotated directly (17):
- Prxl2a (peroxiredoxin like 2A): involved in, ISO
- Ubash3b (ubiquitin associated and SH3 domain containing, B): involved in, IMP PMID:23149425; IBA
- Tfe3 (transcription factor E3): acts upstream of or within, IGI with Mitf PMID:11930005 | involved in, IEA
- Fgfr3 (fibroblast growth factor receptor 3): acts upstream of or within, IMP PMID:20053668
- Rassf2 (Ras association (RalGDS/AF-6) domain family member 2): acts upstream of or within, IMP PMID:22227519
- Fshb (follicle stimulating hormone beta): acts upstream of or within, IMP PMID:16630814
- Tnf (tumor necrosis factor): acts upstream of or within, IDA PMID:12490655
- Cebpb (CCAAT/enhancer binding protein beta): involved in, IDA PMID:19440205
- Ctnnb1 (catenin beta 1): acts upstream of or within, IMP (occurs in femur; regulates osteoclast differentiation) PMID:15802266
- Adam8 (a disintegrin and metallopeptidase domain 8): involved in, NAS PMID:18397961
- Mtor (mechanistic target of rapamycin kinase): involved in, IDA PMID:19440205
- Esrra (estrogen related receptor, alpha): involved in, ISO
- Mitf (melanogenesis associated transcription factor): acts upstream of or within, IGI with Tfe3 PMID:11930005; IMP PMID:11930005
- Apc (APC, WNT signaling pathway regulator): acts upstream of or within, IMP (occurs in femur; regulates osteoclast differentiation) PMID:15802266
- Tnfsf11 (tumor necrosis factor (ligand) superfamily, member 11): acts upstream of or within, IDA PMID:12490655; IDA PMID:23395171
- Zbtb7a (zinc finger and BTB domain containing 7a): involved in, ISO
- Fshr (follicle stimulating hormone receptor): acts upstream of or within, IMP PMID:16630814

Further genes annotated to more specific terms (73):
Trem2, Lrrc17, Ccl9, Inpp4b, Ifng, Tcta, Fbn1, Tnfrsf11b, Il4, Ccr1, Dlk1, Csf1r, Ocstamp, Ninj1, Tmem178, Clec2g, Ppargc1b, Tyrobp, Pik3r1, Pou4f2, Tnfrsf11a, Gpr55, Fbxw7, Tnfaip6, Tm4sf19,
Ccl5, Fstl3, Gnas, Ccr1l1, Mafb, Pias3, Tjp2, Ca2, Il17a, Cldn18, Pilrb1, Ceacam1, Gsk3b, Ppp3ca, Rptor, Il12b, Clec2d, Erfe, Inpp5d, Gpr137, Cartpt, Il23a, Calca, Asxl2, Ifnb1,
Nedd9, Il20, Notch2, Gpr68, Ltf, Eeig1, Csf1, Clec2i, Creb1, Rab44, Tob2, Slc9b2, Ccl3, Sfrp1, Tmem64, Stac2, Klf10, Traf6, Gpr137b, Pou4f1, Nf1, Fos, Coro1c
